Gene list: smooth muscle cell migration
Species: Homo sapiens
Database: Harmonizome dataset GO Biological Process Annotations 2023
Description: The orderly movement of a smooth muscle cell from one site to another, often during the development of a multicellular organism. (Gene Ontology, GO_0014909)
Link: http://amigo.geneontology.org/amigo/term/GO_0014909
Set type: biological process
Association: gene-biological process associations from curated gene annotations
Measurement: association by literature curation

Genes (7):
AAMP, CCN3, DDR1, ITGB3, PARVA, PDGFRB, PLAT
